Organism: Rattus norvegicus
Source: Gene Ontology annotations
Aspect: biological process
Evidence codes: IEA electronic annotation; ISO sequence orthology

Genes annotated directly (1):
- Actn2 (actinin alpha 2): involved in, IEA; ISO

Further genes annotated to more specific terms (1):
Carmil1

GO term: actin filament uncapping
The removal of capping protein from the end of actin filaments to free the ends for addition, exchange or removal of further actin subunits.
Identifier: GO:0051695
Synonyms: F-actin uncapping
Parent terms: is a positive regulation of actin filament depolymerization
Child terms with annotated genes: barbed-end actin filament uncapping (1)
